Organism: Homo sapiens
Source: ChEA3 tissue library, upper GI
Content: genes co-expressed with the factor in samples of this tissue

Co-expressed genes (300):
VCPKMT, NEIL3, H3-3B, XCR1, RP11-504P24.5, SERPINA12, LLPAC-136A2.1, MTND2P11, RP11-395M19.1, RHEB, METTL4, NDUFB1P2, NUDT2, GPM6B, RP11-290L1.4, RPL36AP51, PAG1, ZNF738, GMNN, VCAN, BRCA2, SGO1, RP11-317G22.2, GPC6, THUMPD2,
SNRPCP8, DUTP8, H2BC27P, PCDHB5, SNRPD1, FAM76B, CENPW, RP11-200A13.2, PABPC1P3, NMD3P1, HYLS1, INHBE, HELLS, RPL35AP35, MTCYBP14, HOXB2, HMGN1, AP000721.4, POLR2G, CTD-3035D6.1, MRPS17P1, RP11-235D19.2, CIRSR, PSMA2P3, RP1-6P5.2,
TLE1P1, C18ORF21, RHBDL3, BMP5, ZNF569, NPR3, DTYMK, RPS19, RP11-108M9.5, PCDH18, SDAD1P1, RPLP1, MTRNR2L12, SEPSECS, DNM3, BMP4, HECTD2, RP11-727F15.14, H1-10, CDH11, RPS12, ZNF726, IFFO1, LAPTM4A, CPAP,
RARS2, E2F7, SSX5, RFC1, NPHP3-ACAD11, BAAT, PTN, AC073465.3, RP11-463O9.1, NDUFB11, USP16, FBN2, RP11-462B18.1, TRPC3, CDH8, KLF17, ZNF561, STEAP1B, PHIP, CTD-2503O16.1, ALKAL2, RPS15, LOC102724594, ZCCHC17, ZNF827,
RSPO3, KLF2P1, RP4-682C21.2, SPDL1, IGF2BP1, HOXA6, ZNF442, CCDC68, RP11-974F13.1, RPS25, BNIP3P33, COMMD4, CLEC4C, PCLAF, SETP2, RNF130, FKBP7, RPL36, BRD8, CHD6, CKLF, COLEC12, TMBIM4, PARP2, RP11-408E1.1,
LSM3, SDC2, PCDHAC2, GPC3, EMP3, CDH12P1, CDH12P3, RP11-974F13, ARL5C, KIF20B, TBC1D19, KLHDC2, RNF150, TCEAL8, HMGB1P41, AURKB, ST6GALNAC3, ZFHX4, ZNF576, LZTS1, RP11-686D22.3, TMSB15B, RP11-106M7.4, FTOP1, NAP1L1,
COX8A, RPL11, RP11-490K7.4, RPL27, SLC15A2, PLAT, HTRA3, GABPA, EIF2S3B, RP11-829H16.2, RCOR3, ZNF875, NTF3, SPIN2A, APELA, MFAP4, MDK, SLC16A9, PCDHGC3, NPM1P17, PRDX4, ZNF625, BRD9, RPS14, RP11-393N4.2,
TOPORS, H4C3, UBE2T, SPDYE12, RP11-624J6.2, CDH12P4, CCDC14, AP000662.9, MEIS1, KCNB2, PCDHA11, RBM8A, ZNF385B, CMC2, PTP4A3, RPL30, MCHR2, TSHZ2, ZNF232, ZBED8, EPS8, EFS, TMEM80, LSM5, FAM13A,
BARD1, BEX3, BANF1, FREM1, VSX1, RAD51AP1, DUSP16, PCDHB16, RPS5P2, APOLD1, UQCRH, HIRIP3, DBF4, ZNF730, RPL5P28, SP110, ALG5, RPS27L, MAD2L1, DNLZ, LRP2BP, TMPOP2, P4HA1, VSTM4, CARD9,
ZNF711, BACC1, TIFA, RPS8P3, CTCFL, PLA2G2C, RPS13, RCBTB2, ZNF708, IGF1, ADAMTS12, MED7, CLSPN, NRM, OXR1, CDC40, GUCY1B1, ZNF536, ANKRD50, SPON2, EDNRA, RCN3, RP11-1094M14.1, ORAI1, RPS4X,
ZNF428, RARRES2, AK6, CSNK2B, PBK, NANOGNB, AKR1A1, CENPC, MTND1P32, ARHGEF33, CTD-2510F5.6, XCL1, CDCA3, FOXP2, IL10, RPS20, RP11-80I15.1, RPS27, AC090286.2, MEST, NDUFB6, SMC3, KIT, XKR5, NSUN4,
RPL7P20, RP5-859M6.1, SUCLA2, NCAPG, TYMS, RP11-763B22.11, RP11-156G14.6, FIRRM, IRF1, TAS2R18P, CENPU, U2AF1, RPS16P8, H3-3A, ZEB2, RPS23, RPL31P57, HMGB1P35, NUSAP1, RPS28, RPL13AP7, FNDC9, RPL32, CEP152, RPL18

Transcription factor: TET1 (tet methylcytosine dioxygenase 1)
